# zymogen activation

Organism: Homo sapiens
Source: Gene Ontology annotations
Aspect: biological process
Evidence codes: IBA biological aspect of ancestor; IDA direct assay; IEA electronic annotation; IMP mutant phenotype; ISS sequence or structural similarity; NAS non-traceable author statement; TAS traceable author statement

The proteolytic processing of an inactive enzyme to an active form.

Genes annotated directly (25):
- C1R (complement C1r): involved in, IDA (part of complement activation, classical pathway) PMID:11673533; IDA (has input C1R) PMID:20178990; IDA PMID:6271784; IBA; 1 more
- C1S (complement C1s): involved in, IDA (part of complement activation, classical pathway) PMID:16169853
- CFD (complement factor D): involved in, IDA PMID:21205667; IDA PMID:22362762; IDA PMID:6769474; IDA PMID:9748277
- CTSH (cathepsin H): involved in, IDA (has input GZMB) PMID:20435891; IBA; IEA
- CTSL (cathepsin L): involved in, IDA PMID:9468501; TAS
- F10 (coagulation factor X): involved in, IDA PMID:14982929
- F11 (coagulation factor XI): involved in, NAS PMID:10823824
- F12 (coagulation factor XII): involved in, IDA PMID:18725990; IDA PMID:6793628; IDA PMID:89876; IBA
- F2 (coagulation factor II, thrombin): involved in, NAS PMID:12524220; IDA PMID:22457833
- F5 (coagulation factor V): involved in, NAS PMID:12524220; IDA PMID:14982929
- F7 (coagulation factor VII): involved in, NAS PMID:12524220
- F8 (coagulation factor VIII): involved in, NAS PMID:12524220; NAS PMID:1730085
- F9 (coagulation factor IX): involved in, NAS PMID:1730085; IDA PMID:2592373; IDA PMID:8632006; IBA; 1 more
- FURIN (furin, paired basic amino acid cleaving enzyme): involved in, IMP PMID:11799113; IMP PMID:9130696
- GGT1 (gamma-glutamyltransferase 1): involved in, IDA PMID:23682772
- GZMK (granzyme K): involved in, IDA PMID:39814882; IDA PMID:39914456
- KLKB1 (kallikrein B1): involved in, TAS PMID:2510163; IDA PMID:874082
- MASP1 (MBL associated serine protease 1): involved in, IDA (part of complement activation, lectin pathway) PMID:22691502; IDA (part of complement activation, lectin pathway) PMID:23386610; IDA (part of complement activation, alternative pathway) PMID:27535802
- MASP2 (MBL associated serine protease 2): involved in, IDA (part of complement activation, lectin pathway) PMID:22691502
- MMP14 (matrix metallopeptidase 14): involved in, IDA PMID:20666777; IBA
- OMA1 (OMA1 zinc metallopeptidase): involved in, ISS; IEA
- PLAT (plasminogen activator, tissue type): involved in, IEA
- PRSS3 (serine protease 3): involved in, IDA PMID:6698368
- THBD (thrombomodulin): involved in, NAS PMID:12524220
- VSIR (V-set immunoregulatory receptor): involved in, IDA (has input MMP14) PMID:20666777

Genes annotated directly: involved in, IBA (8):
C1RL, KLK1, HP, HPR, HGFAC, PRSS12, KLK2, KLK3

Shown not to apply (1):
- GGT2P (gamma-glutamyltransferase 2, pseudogene): involved in, IDA PMID:23682772

Complexes and other annotated entities (13):
- Thrombin-Thrombomodulin complex: involved in, NAS PMID:12524220
- Coagulation factor XIa complex: involved in, NAS PMID:10823824
- alpha-thrombin complex: involved in, IDA PMID:22457833
- Coagulation factor Xa complex: involved in, IDA PMID:14982929
- Coagulation factor IXa complex: involved in, IDA PMID:8632006
- Coagulation factor Va-Xa complex: involved in, IDA PMID:14982929
- Coagulation factor VIIIa complex, heavy chain variant 2: involved in, NAS PMID:12524220
- Coagulation factor XIIa complex: involved in, IDA PMID:18725990
- Coagulation factor VIIIa complex, heavy chain variant 1: involved in, NAS PMID:12524220
- Coagulation factor Va complex: involved in, NAS PMID:12524220
- Coagulation factor VIIIa-IXa complex: involved in, NAS PMID:1730085
- Kallikrein complex: involved in, IDA PMID:874082
- Coagulation factor VIIa complex: involved in, NAS PMID:12524220

Further genes annotated to more specific terms (9):
- APOH (apolipoprotein H)
- CUZD1 (CUB and zona pellucida like domains 1)
- FGA (fibrinogen alpha chain)
- FGB (fibrinogen beta chain)
- FGG (fibrinogen gamma chain)
- PGK1 (phosphoglycerate kinase 1)
- PLAU (plasminogen activator, urokinase)
- PLAUR (plasminogen activator, urokinase receptor)
- TMPRSS9 (transmembrane serine protease 9)

Identifier: GO:0031638
Synonyms: zymogen activation by proteolytic cleavage
Parent terms: is a protein processing
Child terms with annotated genes: plasminogen activation (11); trypsinogen activation (1)
